Organism: Mus musculus
Source: miEAA, GO Annotations mature

microRNAs (1):
- mmu-miR-21a-5p

microRNA set: retinal cell apoptotic process (GO:1990009)
